microRNA set: OSTF1
Species: Homo sapiens
Database: miEAA, NPInter mature

microRNAs (53):
hsa-miR-4500, hsa-miR-369-3p, hsa-miR-16-1-3p, hsa-miR-4458, hsa-miR-30b-3p, hsa-miR-98-5p, hsa-miR-629-3p, hsa-miR-1304-5p, hsa-miR-4262, hsa-miR-656-3p, hsa-miR-1179, hsa-miR-29b-2-5p, hsa-miR-2054, hsa-miR-22-3p, hsa-miR-302b-3p, hsa-miR-590-3p, hsa-miR-181c-3p, hsa-miR-3160-3p, hsa-miR-888-3p, hsa-miR-9-3p, hsa-miR-1283, hsa-miR-944, hsa-miR-30d-3p, hsa-miR-4313, hsa-miR-30e-3p,
hsa-miR-126-3p, hsa-miR-2115-3p, hsa-miR-374a-3p, hsa-miR-1267, hsa-miR-4272, hsa-miR-2053, hsa-miR-29b-1-5p, hsa-miR-371a-3p, hsa-miR-302d-3p, hsa-miR-181b-5p, hsa-miR-299-3p, hsa-miR-181d-5p, hsa-miR-628-3p, hsa-miR-623, hsa-miR-489-3p, hsa-miR-659-3p, hsa-miR-708-3p, hsa-miR-30a-3p, hsa-miR-181a-3p, hsa-miR-496, hsa-miR-3182, hsa-miR-4310, hsa-miR-548c-3p, hsa-miR-374b-3p, hsa-miR-202-3p,
hsa-miR-548l, hsa-miR-3128, hsa-miR-330-3p
